FOCAD
Homo sapiens, miEAA, NPInter mature

microRNAs (29):
hsa-miR-186-3p, hsa-miR-301b-3p, hsa-miR-33a-3p, hsa-miR-302a-3p, hsa-miR-520b-3p, hsa-miR-302d-3p, hsa-miR-520a-5p, hsa-miR-372-3p, hsa-miR-130a-3p, hsa-miR-302b-3p, hsa-miR-4295, hsa-miR-215-5p, hsa-miR-301a-3p, hsa-miR-135b-5p, hsa-miR-708-3p, hsa-miR-33b-3p, hsa-miR-19b-1-5p, hsa-miR-130b-3p, hsa-miR-3666, hsa-miR-199b-5p, hsa-miR-302e, hsa-miR-373-3p, hsa-miR-152-3p, hsa-miR-454-3p, hsa-miR-199a-5p,
hsa-miR-520c-3p, hsa-miR-520d-5p, hsa-miR-520e-3p, hsa-miR-192-3p
